# GTF2I (general transcription factor IIi)

Organism: Homo sapiens
Source: ChEA3 tissue library, upper GI
Content: genes co-expressed with the factor in samples of this tissue

Co-expressed genes (300):
RUSF1, TEX261, GTF2IP4, CS, GANAB, RP11-274B21.4, SRCAP, EEF2, DYNC1H1, ISY1-RAB43, CANX, CNOT1, PKDREJ, RP11-598P20.3, RCC2, POM121, AC011290.5, HDLBP, ADAR, ATP1A1, TRRAP, UGT1A6, SF3B3, ZNF572, HNRNPA1P59,
ATP2A2, TVP23C-CDRT4, RPS2P5, PRKDC, MTSS2, POLR2A, ARHGEF11, SLC39A14, CCDC71, ARFGEF2, CTNNB1, NUP210, ITGA6, NUP188, ANKRD52, SCD, PRRC2A, DHX9, CAPRIN1, GALNT2, UBQLN1, PRPF8, NONO, LRRN4, ZFY,
RP13-39P12.2, ZC3H7B, PRRC2B, LGALS3BP, USP32P3, SEC16A, PRPS1P2, CHD8, CCDC187, FAT1, HNRNPA1P35, IQGAP1, LMNB1, GLUD1, KDM5D, ADAM10, MTMR8, GLS, AC090945.1, LAMA5, GOLGA8K, FBXL19, AHCY, PHB1P9, USP9Y,
ITGB4, AGRN, IGLV5-52, RP11-835E18.4, FASN, NUTM2G, DHCR24, EIF3C, MMP14, HYOU1, P4HB, RP4-730K3.3, NUDT4B, NUDT4P2, SLC7A8, BIVM-ERCC5, EIF4G1, TP53TG5, APH1A, DLST, CLPB, SEPTIN9, EIF4B, ST13P4, SLC25A5P1,
TSSK6, ATXN2L, CRYZP1, ITPRID2, ALG1L6P, RP11-488L18.4, DDX3Y, SUMF2, ANXA2P1, MSN, EGFR, IARS2, PDIA3, PKM, RP11-504G3.4, RP4-669L17.8, BAHD1, RHOBTB2, MYOF, SSTR5, IARS1, APP, ATRN, SENP3, SNRNP200,
ACTG1P1, EIF4G2, RP11-262H14.5, SLC16A1, DIAPH1, GDI2, PAX7, NHSL3, CHD4, SLC38A1, KCNJ5-AS1, GEMIN8P4, AC112229.1, ULBP3, FAM199X, CAPN1, HSFX1, SPTLC1, TET3, FOXM1, MFN2, TMX2P1, ANXA8, ENTPD7, COL17A1,
KCNJ4, VSTM5, RPS6KA4, SETX, HSPA9, HNRNPK, STEAP3, HNRNPU, KDM2A, GTF2IP14, PRDX1P1, ADGRG1, ESYT1, KRT8P3, ELF4, DDX5, GAPDHP61, EMX1, EPRS1, YWHAG, GRHL2, HOXC13, LMNA, FAM53A, RAI1,
HELZ2, HUWE1, RP11-468E2.1, OAS3, RAPGEF1, MLNR, HMGN4, PRNP, SPTAN1, C11orf42, CTC-471F3.5, PCNPP1, TIGD3, ALX4, VAX2, MAFA, RP11-500M8.7, RANGAP1, TLX1, CARD11, CSE1L, MYH9, DLG5, MAZ, C1QL4,
LSM14B, PPP1R26, HOXD11, RP5-961K14.1, SRP9P1, STAT1, LAMC1, RAVER1, MT-CO1, HOXC10, BTBD16, MTOR, AARS1, FURIN, ACTG1P20, KRT74, PADI3, TFRC, XRCC6, B4GALT5, COCH, HMX1, CCT3, RP11-577H5.5, RP11-381E24.1,
ILRUN, ST13P3, HNRNPA1P49, CHTF8, SLC25A5P5, NEK2P4, RP11-989E6.13, RPN2, GTF2IP5, MPRIP, RP11-5P18.10, ABHD17AP4, HACD3, ESPNL, EFCAB14, EEF1A1P16, DUSP5P1, ANAPC2, U2AF2, KRT18P63, TMBIM6, G6PD, UHMK1, PSPHP1, EIF4H,
INHA, DARS2, PTPN11, NACC1, HOXD12, WASHC5, RP11-603B24.2, CCAR2, TMEM123, YBX1, GJA3, VAV2, ZNF664, MTHFD1P1, RP11-146E13.5, SLC9A3P2, RP11-529F4.1, UNC13D, HIRA, SAPCD2, WNT3A, UGT1A3, OR7C2, GCN1, RP3-468K18.6,
EEF1A1P29, HDGF, XRCC6P2, ARHGEF34P, SRC, PTBP3, HCFC1, PRB3, TDRD7, CDC25B, AL109923.1, NPLOC4, PXN, DAMA-236L13.20, ARPP19, ACTR2, HECTD1, MTX1LP, KCNH4, XPOT, RP11-343C2.11, PITRM1, EN1, PPP3R1, LHX3
